# lipid phosphatase activity

Organism: Gallus gallus
Source: Gene Ontology annotations
Aspect: molecular function
Evidence codes: IBA biological aspect of ancestor; IEA electronic annotation

Catalysis of the reaction: a phospholipid + H2O = a lipid + phosphate.

Genes annotated directly (2):
- A0A8V0YSP1: enables, IEA
- EPHX2 (epoxide hydrolase 2): enables, IBA; IEA

Further genes annotated to more specific terms (12):
PLPP1 LPIN1 SGPP2 PLPP4 PLPP5 PLPPR4 PLPP2 PLPP3 PLPPR3 LPIN2 PLPPR1 PLPPR5

Identifier: GO:0042577
Parent terms: is a phosphatase activity
Child terms with annotated genes: phosphatidate phosphatase activity (12); sphingosine-1-phosphate phosphatase activity (3); ceramide-1-phosphate phosphatase activity (1)
